Gene list: ELF3
Species: Homo sapiens
Database: Harmonizome dataset JASPAR Predicted Human Transcription Factor Targets 2025
Description: E74-like factor 3 (ets domain transcription factor, epithelial-specific ).  (NCBI Entrez Gene Database, 1999)
Link: https://ncbi.nlm.nih.gov/gene/1999
Set type: transcription factor
Association: target gene-transcription factor associations predicted using known transcription factor binding site motifs
Measurement: association by computational motif search

Genes (2500):
PRR20E, SLC39A13-AS1, H4C15, ACKR3, H3C7, ENTHD1, BSPH1, SCRT1, WWOX, AKR1B10, TNFSF12-TNFSF13, ZNHIT6, TCF7L2, FAM167B, TNFSF12, CEBPE, TSPAN32, OR4F6, PRAMEF7, CHD9NB, SBSN, HDDC2, EOLA1, SLC67A1, BOLA2B,
GALNT18, BCL11B, DUSP13B, PCDHB11, PNPLA1, CX3CR1, MLKL, SAA2, RNF141, SYNGAP1, DISC1, ACOD1, PRSS58, NPHP4, NPIPA2, ZNF395, ZBED1, DHRSX, TNNI3, NT5C1B-RDH14, SH2B3, HRNR, N4BP1, LY75-CD302, PPME1,
CHTF8, DERPC, RGS9BP, NPRL2, SLC38A1, RARRES2, LAMA4, RUMY1, CACNA1S, GYPE, UQCRH, FAM9B, ADAMTS4, UBE2Z, NPIPA3, S100A9, NAT8, MPZ, TMEM87B, AIF1, HLA-DQB2, OSBPL9, MPG, CNKSR3, C2CD3,
FBXW4, FBXO36, ZNF197, POLR1B, PLEKHA4, VPS52, RPS18, PROC, CYB561D2, NDUFA2, ARFGEF2, PHLDB1, WFDC2, ZNF71, CXXC1, SCYL1, DDX56, BEX2, HAX1, ST3GAL4, RHD, CLDN7, KRTAP5-11, CCNH, TBC1D4,
SRP9, CCDC144A, STON1, H3C13, POLK, POLGARF, CPA4, CT45A8, CEACAM8, CNDP1, NAV1, CDC7, LRRC4B, AKT1, LGALS7B, ARMCX5-GPRASP2, ZBTB42, PRSS36, ZNF384, SEC14L1, NTNG2, ARHGAP31, POLR2J3, GPR35, KCNN4,
ZNF274, HHLA2, IZUMO1R, PGM2, ATXN7, INHBE, ANGPTL4, LLGL1, BLNK, WARS1, NSFL1C, NAGLU, LGALS9C, STAT6, LZTS1, CCDC169-SOHLH2, UNC93B1, VCY, RPL34, ARHGAP18, RSL24D1, PRPF4, CDC26, TMEM33, SPNS3,
KCNA2, SELENOP, PTPN6, ARAP1, P4HA2, YME1L1, CD28, SOX10, SYN3, SPANXN2, OR51T1, PRDM11, LAMP1, MAP4K2, IL21R, NPFF, ENKUR, MMP26, CSRP1, SIAH1, PLEKHB1, SP8, PIH1D2, ALS2CL, NCAPG,
PTGES2, KAT7, CD6, KYAT1, SLC12A4, CSDC2, TTC6, CGB2, ZP4, SPECC1, PBXIP1, NECAP1, TAF13, ZCCHC18, IL17F, SERPINB11, DNAAF11, LOXHD1, ADCY6, H2BC4, GARIN2, CCL16, MIPEP, FAHD2A, GSTM1,
GSTM5, POLD4, RSKR, LGALS12, TSC22D3, MTMR9, TUBB6, FOXR2, ERLN, KCNB1, BUB1B-PAK6, TSTD1, OR7G3, EPX, CA8, ARTN, TMEM234, MTIF2, VTA1, SLC39A5, PKD1L1, DUSP9, KLRB1, SPACA6, PRAF2,
PSG8, RALY, NTRK1, MAPK13, MRI1, ZFPM1, DCAF4L1, SLC44A3, NUP35, TTC14, AGAP2, CENPX, SLC27A3, CDH17, DPEP2, ETV3L, SELL, FCN3, GOLPH3L, OR10J4, PRDX5, DELE1, MT2A, ABHD17C, KRTAP9-6,
KLHDC3, CPNE6, RHOBTB3, SSPN, GRID2, SLC25A5, AREG, GLMN, CFAP97D1, RBAK-RBAKDN, MSANTD3-TMEFF1, SLC15A3, SECISBP2, MMAB, MRPS34, PTGIR, KRTAP10-12, KLHDC4, ABI3, PPP1R11, CPNE1, CRTC2, KNTC1, ZKSCAN5, HINT1,
IL36A, YWHAB, TPPP2, MOGAT3, ZNF648, PNPO, APOL6, KLC1, RNASE1, NOL8, ZNF513, ASB7, FAM174C, HOXA7, CCL2, PLS3, KLF8, GFRA4, OR6B3, CTTN, WFDC6, FAM9C, TGIF1, EIF4E3, NDRG1,
NLRP2B, SEPTIN9, MC3R, ARMC10, RACK1, TANK, SPIN2A, PTPRJ, ETV6, STXBP5, POU2F2, GCN1, ANKRD34C, TELO2, PLOD2, SPNS1, MRGPRX2, COL17A1, CD200R1, SND1, FAM81B, CCL21, MOGAT2, TLCD3A, ZFP14,
AGPAT4, MAN2A1, DAXX, CXXC5, ORC4, COL9A1, RPAIN, DMTF1, DCC, ARHGEF35, KEL, SIX6, TSEN2, CXCL11, MALT1, KRT2, LRP5, SHD, CD247, SLC6A4, OXCT2, GUCA1ANB-GUCA1A, AMPD2, PIK3R5, LIPN,
NUDT5, TSPYL1, SERPINA9, SLC25A15, AGER, TEX26, FAT2, PSMC6, KHDRBS1, PRAC2, COA7, KIRREL1, ABCB7, PSG3, PABPN1L, GPAT2, MYO7B, SPIN3, SSRP1, SIGLEC9, SIGLEC6, OR4M2B, CCT3, GSK3B, SLC2A5,
ARL2BP, KCNJ3, TMEM63C, TSKS, ZNF683, PRAC1, CSRNP1, SLC35B3, PSG5, RINL, TRAF3IP3, ZNF547, ASIC4, TGM1, SLC9A1, SMG5, TMEM79, NPIPA8, LTBR, AK8, AARSD1, OR14I1, DDX18, DIDO1, PRSS51,
SPEF2, CD19, DAAM2-AS1, MDK, ESX1, TMEM269, SPDYE4, CGB5, POLR2H, ARPC4-TTLL3, SRGAP2, ANGPT4, SPMIP6, NPTN, LONP1, KCNS1, SMC4, TCEAL6, USP49, PKN2, HCLS1, ZNF223, SCGB1C2, TXN2, CLEC10A,
GBX1, OPRD1, TBPL2, RGL4, GRM1, SERPINI1, PDCD10, HPSE, CBFA2T3, TIMMDC1, CXCR2, ITGB2, KAZN, EPN3, HS3ST3B1, ABI1, SLC48A1, TSFM, SH2D1B, ARPP19, TWF2, SIPA1L2, PIGQ, NHLRC4, PAQR7,
NGEF, NLRC3, VPS33B, TAGAP, ZNF787, ADAMTSL4-AS2, BLTP2, BMP4, MUCL1, PLGLB2, FIBP, TP53RK, SLC25A21, CLEC5A, FAM241B, TIPE3, SBDS, PLIN4, MUC21, SPAM1, SPIN2B, UBE2M, TLX1, LYPD6, PLXNA2,
PATZ1, ZNF112, CSRNP2, CD300C, ZNF239, LIMK1, NUDT16, EXOC3L2, PSG2, ZBTB48, FAM111A, CERS6, COX15, MAGEC2, FAM133A, SCAMP3, ZNF622, UBASH3A, H3-3B, CYP19A1, IPCEF1, TAF1L, CDH11, CLHC1, ZC3H12D,
OR10AG1, PSMC5, PPIP5K1, KCNE4, DNAJC10, CDPF1, KRTAP11-1, ZNF354B, GPR84, AZIN2, PTPN23, UBR7, GON7, BBC3, MGLL, KIF1A, FRMD4B, TRPC3, VGLL1, NCCRP1, CPXM1, CACNA2D4, KRT12, APOBEC2, SMIM11,
ALPK3, NEXMIF, CPAMD8, RNASE12, MMP1, PCOLCE, RORC, TFCP2, KIF26A, SLC35B1, ARF3, OR10G9, HNRNPU, MRC1, SLC35H1, LRG1, WDR25, SCLY, ISX, NSUN5, CDYL, XAGE1A, GPR161, RNF113B, MED12,
ALKBH3, NT5DC4, ZNF442, ARHGAP9, NDUFAF7, C1QTNF1, SLC5A12, OR8B8, ARL8B, YIPF4, PDZK1IP1, RPS13, FRAT2, GNGT2, DNAI1, RUMY2, SHTN1, RHOD, INA, FSD2, KLK11, DBR1, TAOK3, FOXM1, CFAP36,
OR1J2, TMOD4, RSRC2, ZBTB6, KRT18, RIPK2, SPANXA1, SULT1C4, SLCO1B1, MS4A13, KRTAP10-11, PDE6C, OR5AU1, FPGS, CCN3, ELOVL1, CACNG7, DHRS2, RSPH3, PTGDR2, TGM3, CT45A1, PABIR1, ATOSA, LRIG3,
EME1, MRPL41, TINF2, AP1G2, DPEP3, GSDMC, TEDC2, CDK19, PRSS53, CLEC4M, SEPTIN11, LINS1, CD300LF, SLC25A6, TNFRSF10D, CLEC1B, STPG1, PNRC1, ZNF799, PIGA, GKN1, TEX51, SCAF8, IFIT2, ATG3,
ABCA12, PFDN6, PUM2, ANKRD17, NKAPD1, SMIM7, RNFT1-DT, MYL7, TRIM42, PDPK1, CLCA2, CFAP53, GPD1L, VEPH1, NDUFAB1, LMNTD2, ARHGEF38, PHF23, CCL26, EVC2, ZNF485, SMIM29, ITGAX, NAIF1, SLC25A25,
SOAT2, BRIP1, C1QTNF6, IL23R, SUSD2, MAPRE2, LMNTD1, BAG4, SNRPB, SCFD2, HTR1D, DCTPP1, SLITRK5, LINGO2, ARHGEF7, NNMT, MMRN2, SPACDR, SH3YL1, TOX3, SMYD2, CD79A, KLC4, TNS1, GDF3,
NR2F2, ARL5C, NEK2, PPIL3, IWS1, SIX4, PCDHGB7, SPPL2C, LYPD1, MYOC, SNX32, MRM1, ASCL1, CDRT15, FBXO9, IGSF9, TNFSF11, PPP1R37, SAP30L, LRRC59, OR5BS1, PLXNB3, ITGAE, TCEAL5, DEFB131A,
OR5AR1, DTD1, NABP2, COQ10A, MCRIP1, IFNK, HRH4, RANBP3L, ZNF550, HERC3, SCO1, TIE1, YPEL3, MTFR1L, MPL, PRNP, PEX19, RPL15, PLPP3, KIF5B, HMCES, TRIM49C, SUCNR1, FKBP8, OC90,
NDUFA1, RNF113A, RAB43, GNG12, NTN4, ATRAID, MZF1, FAM227B, ZBED2, BRD8, KIF20A, SLC18B1, IL38, ASB8, APBB2, CCM2, KLK5, NR1H3, ALCAM, ACOX2, LRP12, ABO, BANP, NCBP3, UPRT,
OR13C9, CD2, PLCD4, RSPH4A, TMEM219, DDX6, PTPN7, ANKFY1, SLC9A7, RNF222, CLUL1, GJD3, SFTPA2, CHST14, CDH19, MLXIPL, NINJ2, TOMM34, CALML4, YIPF3, PI16, LMAN2L, CLEC4E, ABCB5, GDNF,
GJA5, KDSR-DT, MREG, RFX2, MS4A4A, NOTCH4, GPRC5B, STT3A, FTSJ3, HMGN1, GK3, FGF13, MRGPRX1, RAD51, DCAF16, KCTD3, PSMD5, CYP27C1, AP1S3, TMEM63A, COPS9, PDZD2, SCN3B, SIDT2, SLC35A5,
PSMD11, ZNF45, CT45A7, VSX2, PIGR, NCR3LG1, ESRP2, FBXL14, COLQ, IFNA10, P2RY8, RIMBP2, NPC1, HDHD2, PSG11, OR4F17, CDC123, TNR, DNAJB1, TXNL1, WDR7, SLC44A4, GPR162, HTR3B, SLC5A9,
CIMIP2B, CASP1, SPATA31G1, LRRC69, WFDC10A, CNOT6, ALDH6A1, SPINT4, TMEM222, ETNPPL, KRT37, PSG7, TRIB1, AMOTL1, SMIM35, DCP1B, RTN1, MYO10, HES2, NAV3, CEP112, MAZ, HPR, MS4A6A, UQCC1,
KRTAP9-8, EGFL7, LYNX1, LYNX1-SLURP2, PLCXD1, USP50, CST3, LRCH2, ZAP70, SMIM46, EEF1AKMT4-ECE2, CYP4V2, PSG9, NGDN, GPHRA, PRAMEF12, CAV3, SLPI, ADGRD1, FLNC, ZNF37A, PPID, STON1-GTF2A1L, ZNF83, TMEM201,
SFMBT2, MFAP2, ASAP2, RBFOX1, KRIT1, TMTC2, PLPPR2, ZDHHC11, BET1, FTL, FXYD6-FXYD2, TRPM4, FABP5, FAM9A, ARHGAP1, GORASP2, FERMT3, GAK, CD69, RNF14, SAXO5, NCR1, CD63, SHROOM3, TSSC4,
TMIGD2, PDCD6, TBKBP1, QPRT, RNASEH1, SPAG17, SLC49A3, ZFC3H1, ACTMAP, RNASEH2A, SMIM38, ADGRF1, TFR2, PAPOLA, RRAGB, CABP5, SACK1A, TMCO4, ZFP64, PIK3CG, AOC2, POLR1H, KCTD4, VPS37C, TLR4,
CCDC88B, RNASE7, ADCY8, RLN2, SP6, GPR21, HOPX, EXOSC7, KLHL22, APELA, ACO1, LAD1, TOMM5, ZNF512, CARD9, PHYH, LEMD1, FSHR, FNTA, NARS1, SNRPD2, SLC25A37, TEAD4, CD58, SLC6A20,
GIMD1, DEAF1, SCG3, CTSL, TMEM71, CYBA, CLEC20A, HBS1L, POLDIP3, ST3GAL1, ATP2A1, CCDC198, PRSS23, TNFSF4, SLC16A13, DSCAML1, MAP3K1, CSF1R, IL18RAP, WNT5A, SPOCK3, TMC4, CYP17A1, GYS2, SRXN1,
CTAG1A, ZNF229, OVCA2, ZNF526, NFIL3, USP32, GTSF1, BTBD17, CDY2B, HDGFL2, PEX11A, WDR93, KCTD7, SEC61A1, RBMXL3, CEP135, TNFSF13, ETV1, SPANXA2, RLN1, TAB2, CDCP2, ANKRD2, ELMOD2, SREK1,
NLRP9, EXOC7, FREM2, NLRP3, SEH1L, ACAD9, AVIL, TMBIM4, APOBEC3B, ZNF800, PMEL, IRF2BPL, H3-3A, NOX4, RNF168, RILPL2, ANK2, SERPINB7, SIRT6, ANKRD24, TBX18, VBP1, DTX1, KRT76, ZNF205,
AFM, DEFB118, PRDM5, TLE5, XKR6, STAT5A, DUS2, SERTAD3, ZNF684, CD300LD, NAP1L3, TMTC1, MRPS25, CLN3, TEX12, PKD1L3, TPGS1, BDH2, PNKD, CSF3R, AP2A2, ITLN2, CYP2S1, OR6A2, PLG,
PAX3, SHOX2, PIDD1, WDR46, FYTTD1, ZNF311, SPANXN5, TYR, FOLR2, ACCSL, TMEM198, HSPA1A, TMEM213, RIPPLY1, TFAP2D, METTL4, NDC80, ZNF646, ASB6, SELENOM, HDAC10, DMAP1, GNRH2, CENPS-CORT, SYT14,
CEBPZ, CCDC169, KIF18B, THAP2, ARHGAP40, FAM168B, PLXNB1, OR6N1, PNMA6E, CDY1B, IL25, PPP1R9B, BMP2K, ATP10B, STXBP1, SEM1, TRMT1L, CAMKK1, METRN, KRTAP2-2, BPIFB6, SUPT6H, SRFBP1, CARD16, PTPRB,
ARMH4, DSN1, PPM1M, OR2T2, RIPK3, TULP3, THSD7B, SYT1, TBL1XR1, AFF3, MOGAT1, SDHD, TIMM8B, POC1B-GALNT4, CHIT1, EMILIN1, ZNF226, SNX4, SERPINC1, LIPE, USP4, TRMT2B, IZUMO4, CORO2B, BAG1,
DUXA, OCIAD2, RABL2A, CADM2, RHBDF2, TXNDC16, LMNB2, MAGEH1, NDUFA9, CXCR3, DDX46, KCNK7, FXYD2, MSMP, ESS2, ZNF570, PDS5B, SAMTOR, ZNF524, ZNF454, SH2B2, CLTB, PPM1E, TLR9, TNFRSF6B,
CHI3L1, ATP1A4, PCDHA13, CCAR2, DCSTAMP, LAIR1, RASAL3, HBP1, AKT1S1, SYNC, HPGDS, HIGD2B, BBS4, ERICH6, PDE12, SULT2A1, MRPL3, ST6GAL1, KDELR3, IGLL5, TTC9, EIF4EBP3, SERPINA10, USP2, H2BC12L,
DAND5, HNRNPA1, EGFLAM, RNF212B, ESAM, FRA10AC1, MMP24, KLF7, SPRR2B, MBD5, PIK3CA, WDR33, OLFM1, MDGA1, EGFL8, ATF7IP2, NUDT12, MAP1LC3B2, B3GALNT1, RAB40AL, FABP4, NXPH2, TMEM184B, BCL2A1, PERM1,
NOL6, PM20D1, OVGP1, WFDC12, OR51E2, OR51C1, CRHBP, UPF2, ALDH1A3, DCDC2B, GTF2H3, EIF2B1, CDC37, EME2, CATSPER4, EPHA2, TYK2, COPA, MUC2, NANOS1, BAG6, NRBF2, OR6V1, PTPN18, TM4SF5,
ZNF778, NRXN3, SUPT4H1, AK2, ZNF148, ZNF473, VRK3, FAM234B, PBDC1, CCDC179, TBX4, ALAS2, PROM1, PAX6, TMEM63B, RHNO1, LRRC55, CDC42BPA, ZNF444, SPG11, TIGD7, SIMC1, SLC22A11, PGLYRP3, POLR3A,
PRM3, TMEM8B, ZNF850, SEPHS2, ACKR1, TRAF1, MARCHF9, SEL1L3, CATSPER2, DLAT, TEX54, NRAS, VKORC1, COL4A4, COL4A3, ACAP3, TTR, ATG16L1, TNFRSF14, HTR1F, ADM5, ASB11, GZMA, ANKRD40CL, TSLIG1,
RBBP4, FABP7, SCARF1, CCL19, EMC8, KDM3B, ERP29, GPR15LG, PCTP, NAB1, ZNF215, SH2D3A, FCER2, EPB41L1, RIMBP3C, RIMBP3, BCL2L2-PABPN1, UNC5CL, HSD17B14, HSD11B1, FYCO1, FZD10, TMC6, TREML4, FAM236C,
RIMKLB, KCNS3, TAMALIN, CALM2, AFF2, ARHGAP21, LAMC1, ACP3, ZFYVE1, ORAI1, AHCYL2, SH3BGRL3, MAMDC4, ABLIM1, SYF2, MEGF11, PLPPR3, HMX2, WASF1, CDC40, B3GNT2, PRKAR1B, MRPL13, SYT4, CCDC8,
RELL1, CFH, SZT2, MED8, HHIPL2, CERS4, MIOS, CCRL2, CCDC167, PADI1, SERINC5, SLC38A8, LAIR2, CGGBP1, UBA5, SCGN, CSF3, TM7SF2, UBL4A, CAGE1, ALYREF, EIF3J, FGD5, NKAIN3, ABCC6,
CREB3L4, IFNA6, MARCHF10, GJB2, LSM1, ANO7, EIF2B5, PGK2, FOXJ1, GPR39, MYOZ1, GRM6, MRAP2, POLR2C, NCMAP, COMMD6, OR1J4, SCN3A, MYOZ3, ZNF808, SLC19A2, TERF2, PPP1R9A, ASPA, PLSCR1,
APOBR, SDR39U1, OSTF1, NSMCE1, ZFP36L1, CEP131, CCT4, COMMD1, NMD3, LAMTOR3, RNF224, POTEF, PTGER2, DUSP13A, WLS, GALP, SCART1, POLR2I, DRD1, ZNF334, SV2A, HGH1, TMEM81, SEC11A, AIMP1,
PHB1, RPS3A, CYP4A11, GRIN3A, MUCL3, NPIPA5, GEMIN2, EDEM1, IGF2R, HMGN4, TRIM21, TMEM97, GHRHR, SECTM1, VIPR1, APOB, KLHL6, RBL1, GPSM3, KIF23, ZPR1, JTB, TGFBRAP1, CAP1, CXCL8,
CNTNAP3B, CNTNAP3, DEFB131B, ZBTB26, E2F7, SH3TC2, UQCC3, ATP11C, ZPBP2, CLN8, ZNF598, NPW, PLAAT1, CD8B, BORCS6, GPATCH2, SPATA17, TLL1, ITFG2, EHD3, CAPN14, HARS1, DONSON, PIK3C2A, MAP7D3,
OR7E24, HAUS7, ZBTB10, EXTL2, SLC30A7, CD52, CT45A10, COQ8A, CCKAR, ZNF443, STIM2, NIFK, CD8B2, CDIPT, KRTAP9-4, CYSTM1, APEX2, TMEM196, KRT31, TNFRSF25, SLX1A, SLX1B, ERBB2, CYP2W1, CMTM8,
SLC22A14, CRYBB1, SPOCD1, ANKRA2, SELENOH, IGFBPL1, TEP1, ZFP92, JRK, COL9A2, SPINK5, ZNF749, CORO1A, TAF7L, TENT5A, EXO1, TNNT3, GALNTL6, LIN7A, MRPS35, SNRPE, PUM3, IRF3, LCORL, LENG8,
IGF2BP1, POU2AF3, RCHY1, TNFRSF10A, ILDR1, SPATA16, CEP63, PDCL, PRKAA2, PRKD3, CCL13, CD96, NIPAL4, TAF11L7, CCDC12, SPPL2A, TMT1B, POLR2D, ADRA2A, CRTAP, CMC1, RNF40, HGSNAT, BLOC1S2, DTWD1,
TGFB2, DDX17, LZTFL1, PGAP3, UPF3B, SSR2, MASTL, UNC80, USP14, CXCL10, CENPP, MUC1, WDR17, TTC4, SRMS, ZNF34, CTDNEP1, SLC25A14, LSM8, LAYN, ATN1, PKHD1, MYCBP2, CCL28, IMP4,
ZBTB9, TBC1D3G, DUT-AS1, THAP6, TBL1X, TREML1, KANSL1, TRIM5, CSNK1G2, BCAS1, OR1D2, LRRC3C, HNF4G, PLEK, NARS2, ETV3, NRIP3, ACOT13, TDP2, MGAM, ARMH3, ANP32E, PIP4K2C, TRIML2, CCDC149,
DESI2, OR56A3, PTPMT1, PPP1R17, PAPSS2, KIF12, RAB25, RPS19, TRIR, VSIG2, IRF2-DT, OR51A2, MAGEA3, FAM25G, SERPINA1, CARD8, PITPNM1, SLC6A16, SH2D5, TFB2M, CNST, RIC8A, BET1L, MROH2A, ZMYND15,
ARL6IP6, INPP5B, GPR27, ZNF551, GAL3ST3, SCAF1, ZNF275, EEF1AKMT1, NSUN2, EIF4A3, SMARCA1, CD34, SEC24D, PGAP1, RBM7, TRPM8, CMC4, AADACL3, EPHB3, TMEM265, KCNK3, POGK, UBN1, MMADHC, HIP1,
MCTP1, SLC25A10, SPDYE3, IPO9, TMEM92, CHD1, SH3BGRL2, CAAP1, CSK, MYLK4, DLEU7, CLVS1, PRSS2, GABRQ, IFT46, PRKAG1, CARD6, FOXA3, HTR1A, POLR1A, MNMIP1, STRADA, CNIH3, NAPSA, TRIM49B,
PARP2, KRT222, FXYD3, ERCC4, LDB2, MAGOHB, SMG9, CNPY4, PSMA3, MUS81, RETREG1, KCNE2, MMP21, MDH2, TAF6, DPP8, SLC60A2, AIG1, RIPOR3, USP36, GGT1, OR4S1, GFAP, ZGRF1, TRIM51G,
PSORS1C1, RMDN3, OR4M1, MX2, USP22, CARTPT, KRTAP12-3, CIBAR1, KLK6, RAB19, TYSND1, DIPK2A, MINDY4, FAM174A, CCR9, NLGN4Y, ASPM, ERCC6L2, LAMTOR1, TOMT, GART, KIAA1671, SAMD12, RD3, FBXL2,
CHODL, SFRP2, SPATA24, TBC1D15, ADIPOR1, LARGE1, FGL2, MAP4K5, TREM1, NUMB, SOAT1, LCE1C, CMPK1, SEMA4F, SLC51A, ZDHHC19, MMACHC, DOK5, STH, RAPGEFL1, RMND1, PAQR6, SPINK14, NIF3L1, BPIFB1,
H2AC4, ZNF300, TMA7B, GP1BB, CHMP4B, SLC17A6, MAGED4, MRPL24, MPP4, MYL4, IGSF11, TEX55, HOXB9, TMEM38B, WDFY3, TSC22D4, CPSF3, IFNA13, POLR3C, RNF115, DNAH3, GRAP, OR2V2, SRGAP2C, IER2,
STX10, HID1, FBXO24, IFITM10, MAPK4, FBXL6, TRIM24, TTC9C, HNRNPUL2, FIZ1, RASSF7, ZNF304, NCOA7, ZFR2, ANK3, MTMR1, CXCR6, COPZ1, RELT, SH3D19, AIM2, TBCC, PROCR, KLK12, SCN9A,
SEC24A, CDK18, HLA-B, CCDC97, CD2BP2, HELLS, VPS8, ING4, EP400, DRD2, FGR, LRIF1, KIF5A, COL10A1, COL16A1, TSPAN6, PMS2, AIMP2, TRDMT1, ARSF, FAM110A, RPS19BP1, STN1, SCUBE1, HOXC12,
OR4X2, HOXC4, SENP8, ATF7IP, SPATS2L, TMEM70, ELOC, NPHS2, TADA3, CD47, NAP1L5, ATP2C2, SMCO3, ANK1, SLITRK2, CEP89, FAAP24, ELF5, CBX8, CSRP3, CD1B, EIF3I, TXNL4B, ISLR, CCNT1,
KCNJ18, RPL10A, FBXO46, MPP3, GUCA1B, TAC4, CLPS, TMEM217, TMEM217B, ANXA1, ZKSCAN1, AKAP10, AZGP1, BCAR1, LRRC4, MAMLD1, SAV1, DDTL, GHR, CST2, JHY, ZNF451, SLC16A7, RAB33B, SEMA4D,
NT5E, ALG10B, FAM89A, IBA57, CNGA3, CLDN18, DNAAF9, P2RY2, ABL1, LFNG, ALPP, TMEM232, LPAR1, ZMPSTE24, ZNF621, PSMG3, ETDB, UBR1, CIB3, GDF11, SFTPC, CEACAM1, STAM2, CYP2A13, GPN1,
UBE2E1, FRG1, SLTM, DEFB121, ZNF8, ETS1, GZMB, BCL7A, EVA1B, UBE2V1, SEC14L2, GAN, FOXD4L5, FBXW12, CREBL2, TMPO, TM4SF1, HTR2C, IL1RAP, NR1D1, TAF1A, SEPTIN4, ANKRD50, NFKBIE, ANXA3,
ANKIB1, SYT2, IFNA5, RRM2B, CLIC5, GTF3C4, NDUFS5, NEB, DMRTC1B, ATF7, CABP2, PALB2, EXPH5, SMPDL3A, RGL3, ZNF316, CBX3, FAR1, KLF17, CDK15, HTR1E, SELENBP1, GPAM, BRD3OS, PRKRA,
PJVK, ZSCAN10, ATAD2B, TMEM82, PSMD10, ATG4A, GRIA1, SNRK, ACBD5, AIFM2, CSTF2, BLCAP, PVALB, SPATA31A7, SPATA31A5, SPATA31A6, FECH, PCNX1, LRRC75A, CRADD, OR4C11, PIK3R4, GNL2, CDK11A, CDK11B,
RGS5, UBXN4, HPS5, CHAMP1, PKIB, SERINC1, PABPC4L, OLFM3, CASP4, IFT80, ARHGAP30, DAPP1, TMPRSS9, FUT6, CD244, SEMA4C, CIRBP, TMEM43, SERPINB5, ANKFN1, CCL27, DNAAF3, PARP4, DND1, DNM1,
SLC39A11, RHBDL2, PRR23A, MRPS22, TRPT1, EXTL1, ZNF385A, SCOC, USP43, PRR23C, NCLN, SMIM18, COMP, PDGFD, BCAT1, CLEC18B, ERBB3, VWA5B2, SMYD4, ITGAL, SHC3, TMEM272, RNF138, SOS1, UBE4A,
VPS29, PFKFB4, BFAR, TOGARAM2, PMF1-BGLAP, INCENP, PACC1, ANKRD6, LRP10, ITPK1, PPP1R16B, TFF1, TIFA, HOXA1, POU5F2, APH1A, OR6C6, NCF2, PHGDH, PSMC3, ZNF561, CSNK1D, PECR, ACD, TMC8,
KCTD10, UBE3B, OR13F1, EFNB3, GALNT15, SLC35G2, LILRB2, PRPSAP2, YIPF2, TIMM29, TBC1D8, CNOT11, COX7B2, KRTAP2-3, CCR1, CHIC2, SENP7, IGFL4, LRFN5, SNAI1, EPHB6, GM2A, MRPL47, NDUFB5, OASL,
WDR13, RGS18, HGFAC, GUCY1B1, ERICH4, NXPE3, UBE2N, EPCIP, CYSLTR2, ACBD3, NEURL1B, KIAA1614, PMPCB, GMIP, EPS8L3, FOXO3B, OR4K15, MYOG, HEATR1, ZNF761, INPP4B, SPHK2, RPL18, FANCE, CHPF,
DMBT1, DCLRE1C, DLEC1, INSL6, RASSF10, TRIM44, TMEM175, THOC7, PGAM4, ESRRB, PRSS48, EHD4, PRR15, OR6Q1, DYNLL2, CCDC43, QRICH2, REXO5, SNX30, ZKSCAN4, POLR2J2, POLR2J, TSPYL6, PGLYRP1, IL24,
ARID4A, RAB29, GATC, TRIAP1, SPDYE6, CBLN3, ELMO1, SNAPC5, ST7L, JDP2, RSPH10B, TCEA3, NDUFC2, HDX, LYPLA1, MANF, TBX21, ORAI3, PDSS1, WDR41, SSH3, MOB3A, MTPN, CTNNA1, GATA6,
KRTAP5-3, THEMIS, LRRC70, DEF6, LRRC8B, MKX, MAD2L1BP, ENOX2, MAD1L1, APOF, SLF1, PRR14L, FAM222B, AKTIP, FZD6, TAF1B, BPNT1, SEBOX, TFAP2C, LDLR, ZNF497, LRRC18, DOK2, RBM15, TECPR1,
TCP11X2, ITM2C, SMU1, YTHDC1, GAR1, DACT1, OR7A10, S100B, GRIN2A, DHX35, SMIM44, KRT73, MTERF4, GAS1, AMT, EDRF1, SMAP1, FBXW10B, FHAD1, TIGD1, EIF4E2, AMN, HMGB3, PADI3, HS6ST2,
OR10H2, TSPAN12, YWHAQ, NAGA, LCE3B, OSBPL10, ZNF221, TAF1, GPR148, TAGLN, GJB7, APLP2, KIAA0040, TTC1, KTI12, LILRA6, MSGN1, PACRGL, LTA, PRR23B, CYP2C18, NUFIP2, OR52W1, RABEP2, FLT1,
PTPRE, E2F5, TIMM10, ATAT1, NR4A1AS, ZNF114, GLG1, RAB3C, TPI1, ARMCX5, SLC17A2, OR8B12, TMEM218, WDR43, NFATC3, GCC1, FAM186B, LGALS3, CHRFAM7A, RHAG, CDC27, SAA2-SAA4, NNT, FAM90A23, FAM90A7,
FAM90A12, FAM90A11, FAM90A24, FAM90A22, TWIST1, TRIM43, SDK2, TRERF1, PCP2, DDB1, EPPIN-WFDC6, UBE2S, ZBTB47, PTPRH, ADAMTS5, TMEM37, RGS19, OPRL1, CYREN, NOL11, CERS2, HNRNPCL4, CLPSL1, CD79B, LHFPL6,
GDA, AFG1L, KICS2, CCNYL1B, ACAA1, GLDN, ZNF705A, UQCRQ, WIPI1, BHLHE22, OPHN1, IL17RD, RBM12, P2RY10, PIPOX, ERP44, NLRP6, YAP1, SCD, FNDC7, CCDC174, OR10G7, MRFAP1L1, LYPLAL1, BICC1,
RPL37A, TSPAN16, NAP1L2, BRD10, STK39, OR2G2, CATSPER3, PRRG2, SLAMF1, SGCZ, MRPS11, MRPL46, CCL23, WRNIP1, NIBAN1, LCOR, DAB2, RFX7, TRIM55, ZNF75A, MSANTD5, GAB4, PIKFYVE, NR2C2AP, PPP2R3C,
KRT74, MYH7, NSG1, OR10A6, RNASEL, TPSAB1, TREX1, TYW5, SELPLG, SHKBP1, MALRD1, FREM1, FCMR, TMEM225, BMP6, SLC47A2, KCNH8, KIAA0825, EIPR1, EIF4G3, YBEY, MCM3AP, NRDC, CDC37L1, SEL1L,
TAPBPL, SWSAP1, GABRB3, CCDC89, PCDHA4, PNMA3, ITIH6, LCE1D, MRPL42, RPSA, FAM3B, RAB5B, APOBEC1, IFNGR1, AIF1L, YES1, SSTR2, DEFB136, SYNJ1, PCYT1A, TAFA2, CRYBB2, NLRP12, ZNF80, CD7,
CCDC170, C4BPB, FGF10, SPANXN4, CORO7-PAM16, ADAR, OR10P1, CSMD3, TRIM31, IFNAR2, LTB4R, CIDEB, BIRC7, LAMB1, RNF19A, NHERF2, CENPE, MYL12A, BLK, SNAP23, FRK, NELFE, SKIC2, PKLR, SPMIP11,
PCDH17, MYG1, SLC1A7, MOCOS, SLC33A1, ASZ1, TTF2, SLC25A20, CTDSPL, AP1B1, TMEM130, RASL11B, KIFAP3, LOC390937, APLNR, RPS20, OR4Q3, TTC23L, XKR3, HMGA2, FABP1, ZRSR2, ATF6B, PIK3R6, GPR150,
GUCY2C, ARHGDIA, CHRNA5, CD83, ADCY7, GOT2, RAVER1, FUT7, MRPS18B, ZNF74, PDSS2, TTLL1, LZIC, NMNAT1, AGTRAP, XBP1, OR52J3, RNF8, POFUT2, PRR14, PNLIP, ACKR2, HIGD1A, FOXD4, TTC36,
HBE1, OR51B5, HBG2, B4GALT6, FAM131C, OR2M5, FCN1, MISP, SCARF2, POGLUT3, SERPINA2, ZNF768, RIT2, ATP6V1G2, RSPRY1, GSTM3, PSME3IP1, TBX22, NPIPB15, TAF15, SNX11, FSCB, LCE1B, TUFM, TSSK3,
SMAD7, C1D, GDAP1L1, CILP2, HAL, TMPRSS11B, ITIH2, PENK, ITPRIPL2, CALN1, KRTAP4-9, LOC100996750, HTATIP2, RPP40, PFDN1, BCAP29, NLRP13, CNTN6, OR2T5, CBX5, CTAG2, CYP26C1, KRT71, IPO4, LRRIQ1,
OR8B2, DACH2, MYO15A, TOPORS, PGPEP1L, ENDOD1, NMRK1, IYD, RWDD4, BANF2, MIDEAS, SHOC1, ATP6V1C1, OR2D3, ZPLD1, CELA2B, KCNC3, OR56B2, ADHFE1, DNAH6, CCDC80, KRT79, MPRIP, ICA1, LRIG1
